SNU-685
Homo sapiens, Enrichr library DepMap WG CRISPR Screens Broad CellLines 2019

Set type: genes whose CRISPR knockout reduces the fitness of a cancer cell line
Resource: https://depmap.org/

Genes (319):
KRT17, SDHAF1, QRICH1, TIPARP, SEPHS1, NSRP1, WDTC1, MIDN, DPPA5, GABPB1, OSCP1, H3-5, OVOL2, FAM89B, CHD8, TAF12, CDK4, RFK, ITGAV, GPX2, BRAT1, SLC38A12, SLC4A5, GNG13, STT3B,
ARHGAP11A, CERT1, DAXX, NT5C, MEX3A, PDE6G, SH3RF2, CTU1, PDK2, NSUN4, LCMT1, PPP1CC, ABCB10, RRAGA, TMEM127, XRCC1, NAA30, ZSWIM7, ACTG1, CTDNEP1, USH1G, KRAS, ALX3, PPIAL4D, MRPS15,
LIMS1, CYB5R4, TULP1, MDC1, MEAF6, CCDC144A, IQCC, RAPGEF1, PSME2, UTP6, RNASEH2B, CEP97, NDUFS8, ZBTB38, CPAMD8, ELMO2, UBE2C, KIF27, MINDY2, ACSL3, CRIPT, WHAMM, TRIO, H3C1, MGAT1,
XKR7, CYB5B, SLC35C1, DHX35, SCPEP1, KLHL7, OST4, MZF1, RANBP1, TBP, SELENOW, MRM2, VPS4A, ASNSD1, FOXL2, OGG1, MEN1, DDX39B, PRKAR2A, EAF1, CD2BP2, SNRPA, RER1, GNG3, UBE2S,
TWF1, PYCR1, ESPN, BAZ1B, FKBP1A, CD101, KIF20B, FPGS, TMEM240, TREML2, ELL3, GPR137, SSB, SUDS3, FIS1, CTDSPL2, H3-3B, MXRA7, MRPS2, C19orf25, ITGB5, UBE2O, TUSC2, SEPTIN2, SERINC4,
TFPT, AAAS, FANCM, CDK5RAP2, IFNLR1, TRNP1, HAPLN2, DHX30, ARPC2, GPI, UBE2E3, C16orf86, ANAPC7, AGRN, ILK, ASPM, ZNF680, KMT2D, REXO2, STRA13, LTB4R2, PRODH2, RHOA, ARPP19, GMEB1,
STK40, TEPSIN, CAMLG, ARID1A, PFDN4, SAMD4B, RNF123, HNRNPUL2, TIGD1, ARID2, TAF4, BTBD17, KRTDAP, COP1, F2R, MTRNR2L1, USP17L5, SMG8, TAF13, WDR83, RAC3, TNS3, FAM120A2P, PCNX3, KRTCAP2,
STXBP1, INO80B, MAPRE1, IHO1, MRPS18C, LIN7C, SAP130, PTRH1, STK11, DPH2, TGFBR1, CSDE1, TIPRL, SLC2A1, MRPS28, ZGRF1, SLBP, PEF1, USP19, BTAF1, CLK2, WWTR1, ACTR3, GOLGA8R, RNASEH2A,
NDUFS1, DOLPP1, SUCO, PDS5A, GOLGA6L6, METTL23, GTF2H2, ASIC1, ELOVL1, DNAJC19, GPAT2, BORCS5, CCP110, OPA1, NAGLU, OTX1, MAP1LC3B, WASHC3, KMT2B, ADAT3, ANKRD17, MED27, LYRM2, PBX2, MRPL22,
RPS26, PALB2, DGKE, YTHDF2, TAF1A, NDUFB3, UMPS, SNAP29, BTF3, APC, GOLGA6L10, RPL35A, ACLY, HSD11B1L, KDSR, CEP152, PEX1, WDR59, KRT6A, LINC02875, ARHGAP11B, PRAMEF17, KHDRBS1, UCHL5, PPME1,
RNF25, DNAJC13, SERF2, TFB1M, STXBP3, KCNA10, ARHGEF28, FRG1, GATA3, SPTSSA, PFKP, SMARCA4, RPP25L, TVP23C, METTL25, UBE4B, TMEM167A, CABP4, TM9SF4, DET1, RAB11A, SLC39A1, HK2, DPY30, CDYL,
RPL13A, ZACN, RHEB, ABHD17A, MIB1, VTI1B, GTF2I, FOXC2, RPL22L1, PCNP, SMAGP, CIP2A, VCL, PPP6R3, RAB7A, FANCC, NFATC2IP, FBXW12, SLC39A10, BRD8, TRMT61A, ASH2L, DPPA2, HYI, PCDHA4,
MINDY1, CCDC144NL, CEP135, CCDC137, VAPA, MED24, IGSF3, ANKS6, KIF6, CLDN7, SOCS3, LAMTOR1, MLX, SYNGR1, CEBPA, ITGA4, UBE3D, MED15, FSAF1
